GO term: positive regulation of heparan sulfate proteoglycan biosynthetic process
Species: Danio rerio
Database: Gene Ontology annotations
Description: Any process that increases the rate, frequency or extent of heparan sulfate proteoglycan biosynthesis. Heparan sulfate proteoglycan biosynthetic processes are the chemical reactions and pathways resulting in the formation of the heparan sulfate proteoglycan, which consists of a core protein linked to a heparan sulfate glycosaminoglycan. The heparan sulfate chain is composed of the repeating disaccharide unit beta-(1,4)-N-acetyl-D-glucosamine-alpha-(1,4)-hexuronic acid.
Identifier: GO:0010909
Parent terms: is a regulation of heparan sulfate proteoglycan biosynthetic process; is a positive regulation of proteoglycan biosynthetic process; is a positive regulation of protein O-linked glycosylation
Regulates: positively regulates heparan sulfate proteoglycan biosynthetic process
Aspect: biological process
Evidence codes: ISS sequence or structural similarity

Genes annotated directly (1):
- pxylp1 (2-phosphoxylose phosphatase 1): involved in, ISS
